Signature: Testicular_Sugimura04_30genes_EmbryonalCarcinoma
Species: Homo sapiens
Database: GeneSigDB
Description: Table 2 Differentially expressed genes in embryonal carcinoma *Fold change indicates embryonal carcinomas have relatively higher or lower expression of this fold change compared to other types of nonseminomatous germ cell tumor of testes and primitive neuroectodermal tumors studied.
Tissue: Testicular
Study organism: Human
Platform: Custom cDNA Array
Source paper: PMID 15073113, Table21

Genes (19):
CDC42EP2, GPC3, NLRP2, KRT19, IFI27, IFITM1, ISG15, CORO1A, GJB1, ZNF703, SDC4, FKBP10, BEX1, RHOBTB3, GATA6, MT1H, LCP1, PIM2, CAMK2N1
